Organism: Homo sapiens
Source: Enrichr library BioPlex 2017
Set type: proteins that physically interact with the named protein or belong to its complex
Resource: http://bioplex.hms.harvard.edu/

Genes (11):
- BSG (basigin (Ok blood group))
- CHRM4 (cholinergic receptor muscarinic 4)
- VAMP4 (vesicle associated membrane protein 4)
- VIPR2 (vasoactive intestinal peptide receptor 2)
- OPRM1 (opioid receptor mu 1)
- USE1 (unconventional SNARE in the ER 1)
- SEC22B (SEC22 homolog B, vesicle trafficking protein)
- STX18 (syntaxin 18)
- RINT1 (RAD50 interactor 1)
- SCFD2 (sec1 family domain containing 2)
- FZD10 (frizzled class receptor 10)

Gene set: ZW10
